Organism: Homo sapiens
Source: Harmonizome dataset GO Biological Process Annotations 2025
Set type: biological process
Association: gene-biological process associations from curated gene annotations
Measurement: association by literature curation

Genes (10):
- CAMK1D (calcium/calmodulin dependent protein kinase ID)
- CLEC7A (C-type lectin domain containing 7A)
- INS (insulin)
- INSR (insulin receptor)
- JCHAIN (joining chain of multimeric IgA and IgM)
- NOXA1 (NADPH oxidase activator 1)
- NOXO1 (NADPH oxidase organizer 1)
- RAC2 (Rac family small GTPase 2)
- RNASE1 (ribonuclease A family member 1, pancreatic)
- S100A9 (S100 calcium binding protein A9)

Gene set: regulation of respiratory burst
Any process that modulates the rate frequency or extent of a phase of elevated metabolic activity, during which oxygen consumption increases; this leads to the production, by an NADH dependent system, of hydrogen peroxide (H2O2), superoxide anions and hydroxyl radicals. (Gene Ontology, GO_0060263)
Link: http://amigo.geneontology.org/amigo/term/GO:0060263
